EGLN1 (Homo sapiens): relations recorded in MSigDB transcription factor motif sets

EGLN1 has its expression controlled by FOXF2; GATA1; MYOD1; TCF3.